Set: Colon - Transverse Male 50-59
Species: Homo sapiens
Database: Enrichr library GTEx Tissues V8 2023
Set type: genes expressed above or below average in a tissue or tissue sample
Resource: https://gtexportal.org/home/

Up-regulated or higher (100):
- ANKS4B (ankyrin repeat and sterile alpha motif domain containing 4B)
- ATOH1 (atonal bHLH transcription factor 1)
- B4GALNT2 (beta-1,4-N-acetyl-galactosaminyltransferase 2 (SID blood group))
- BCL2L15 (BCL2 like 15)
- BEST4 (bestrophin 4)
- CA1 (carbonic anhydrase 1)
- CA2 (carbonic anhydrase 2)
- CA7 (carbonic anhydrase 7)
- CALML4 (calmodulin like 4)
- CAPN5 (calpain 5)
- CASP6 (caspase 6)
- CCL15 (C-C motif chemokine ligand 15)
- CDC42EP5 (CDC42 effector protein 5)
- CDH17 (cadherin 17)
- CDX1 (caudal type homeobox 1)
- CDX2 (caudal type homeobox 2)
- CEACAM5 (CEA cell adhesion molecule 5)
- CEACAM7 (CEA cell adhesion molecule 7)
- CES3 (carboxylesterase 3)
- CLDN3 (claudin 3)
- CLDN7 (claudin 7)
- CLRN3 (clarin 3)
- COXFA4L3 (cytochrome c oxidase associated subunit FA4L3)
- DHRS11 (dehydrogenase/reductase 11)
- DQX1 (DEAQ-box RNA dependent ATPase 1)
- EFNA2 (ephrin A2)
- EPCAM (epithelial cell adhesion molecule)
- EPS8L3 (EPS8 signaling adaptor L3)
- ERN2 (endoplasmic reticulum to nucleus signaling 2)
- ETHE1 (ETHE1 persulfide dioxygenase)
- FABP1 (fatty acid binding protein 1)
- FXYD3 (FXYD domain containing ion transport regulator 3)
- FZD5 (frizzled class receptor 5)
- GAL3ST2 (galactose-3-O-sulfotransferase 2)
- GALNT12 (polypeptide N-acetylgalactosaminyltransferase 12)
- GCNT3 (glucosaminyl (N-acetyl) transferase 3, mucin type)
- GPA33 (glycoprotein A33)
- GPR35 (G protein-coupled receptor 35)
- GUCY2C (guanylate cyclase 2C)
- HEPACAM2 (HEPACAM family member 2)
- HHLA2 (HHLA2 member of B7 family)
- HOXA6 (homeobox A6)
- HOXB5 (homeobox B5)
- HOXB9 (homeobox B9)
- HSD11B2 (hydroxysteroid 11-beta dehydrogenase 2)
- HTR3E (5-hydroxytryptamine receptor 3E)
- IHH (Indian hedgehog signaling molecule)
- ISX (intestine specific homeobox)
- KRT20 (keratin 20)
- KRT8 (keratin 8)
- LEFTY1 (left-right determination factor 1)
- LGALS4 (galectin 4)
- LRRC19 (leucine rich repeat containing 19)
- LRRC31 (leucine rich repeat containing 31)
- LYPD8 (LY6/PLAUR domain containing 8)
- MARVELD3 (MARVEL domain containing 3)
- MISP (mitotic spindle positioning)
- MS4A12 (membrane spanning 4-domains A12)
- MTMR11 (myotubularin related protein 11)
- MUC12 (mucin 12, cell surface associated)
- MYO7B (myosin VIIB)
- NOX1 (NADPH oxidase 1)
- NPY4R (neuropeptide Y receptor Y4)
- NXPE1 (neurexophilin and PC-esterase domain family member 1)
- NXPE2 (neurexophilin and PC-esterase domain family member 2)
- NXPE4 (neurexophilin and PC-esterase domain family member 4)
- OMP (olfactory marker protein)
- PHGR1 (proline, histidine and glycine rich 1)
- PIGR (polymeric immunoglobulin receptor)
- PIGZ (phosphatidylinositol glycan anchor biosynthesis class Z (Gwada blood group))
- PLA2G10 (phospholipase A2 group X)
- PLS1 (plastin 1)
- PPP1R14D (protein phosphatase 1 regulatory inhibitor subunit 14D)
- PRR15 (proline rich 15)
- PYY (peptide YY)
- REP15 (RAB15 effector protein)
- RXFP4 (relaxin family peptide/INSL5 receptor 4)
- SACK1E (scaffolding CK1 anchoring protein E)
- SATB2 (SATB homeobox 2)
- SELENBP1 (selenium binding protein 1)
- SLC26A2 (solute carrier family 26 member 2)
- SLC26A3 (solute carrier family 26 member 3)
- SLC44A4 (solute carrier family 44 member 4)
- SLC9A2 (solute carrier family 9 member A2)
- ST6GALNAC1 (ST6 N-acetylgalactosaminide alpha-2,6-sialyltransferase 1)
- TMEM236 (transmembrane protein 236)
- TMEM54 (transmembrane protein 54)
- TPSG1 (tryptase gamma 1)
- TRABD2A (TraB domain containing 2A)
- TRIM15 (tripartite motif containing 15)
- TRIM31 (tripartite motif containing 31)
- TRPM4 (transient receptor potential cation channel subfamily M member 4)
- TSPAN1 (tetraspanin 1)
- TSPAN8 (tetraspanin 8)
- UGT1A10 (UDP glucuronosyltransferase family 1 member A10)
- UGT1A8 (UDP glucuronosyltransferase family 1 member A8)
- UGT2B17 (UDP glucuronosyltransferase family 2 member B17)
- URAD (ureidoimidazoline (2-oxo-4-hydroxy-4-carboxy-5-) decarboxylase)
- VIL1 (villin 1)
- ZG16 (zymogen granule protein 16)
